Relations of Homo sapiens GPRASP1 in curated interaction databases, through Pathway Commons

GPRASP1 interacts with ADRB1 (BIND/IntAct/BioGRID/HPRD) [PMID 15086532, 15452121]; ADRB2 (HPRD) [PMID 15452121]; AGTR1 (HPRD) [PMID 15452121]; APEX1 (BioGRID) [PMID 28986522]; ATXN7 (IntAct/BioGRID) [PMID 21078624]; BECN2 (IntAct/BioGRID) [PMID 23954414]; C8orf33 (BioGRID/HPRD) [PMID 16169070]; CALCR (BIND/IntAct/BioGRID) [PMID 15086532]; CAMK2D (IntAct) [PMID 29426014]; CHRM1 (BIND/IntAct/BioGRID/HPRD) [PMID 15086532, 15452121]; CHRM2 (BIND/IntAct/BioGRID) [PMID 15086532]; CHRM3 (HPRD) [PMID 15452121]; CHRM4 (HPRD) [PMID 15452121]; CHRM5 (HPRD) [PMID 15452121]; CIT (BioGRID) [PMID 31586073]; CRIP1 (BioGRID/HPRD) [PMID 16169070]; CXCR2 (HPRD) [PMID 15452121]; DISC1 (IntAct) [PMID 31413325]; DSCAM (IntAct) [PMID 35914814]; EPHA4 (IntAct) [PMID 31413325]; F2R (HPRD) [PMID 15452121]; F2RL1 (HPRD) [PMID 15452121]; FMR1 (IntAct) [PMID 31413325]; GLP1R (HPRD) [PMID 15452121]; GLYAT (BioGRID/HPRD) [PMID 16169070].
GPRASP1 interacts with GPRASP2 (BioGRID) [PMID 24778252]; GRM1 (HPRD) [PMID 15452121]; GRM5 (HPRD) [PMID 15452121]; GRM8 (HPRD) [PMID 15452121]; H1-5 (IntAct/BioGRID) [PMID 30021884]; HGH1 (BioGRID/HPRD) [PMID 16169070]; HMOX2 (BioGRID/HPRD) [PMID 16169070]; HRH2 (BIND) [PMID 15086532]; HSPA5 (IntAct/BioGRID) [PMID 30021884]; HTR7 (BIND/IntAct/BioGRID) [PMID 15086532]; IGF1R (BioGRID) [PMID 36042202]; LAMTOR5 (BioGRID/HPRD) [PMID 16169070]; LRP2 (HPRD) [PMID 11274227]; MAP7D1 (BioGRID/HPRD) [PMID 16169070]; MARK2 (IntAct/BioGRID) [PMID 19615732]; MLNR (HPRD) [PMID 15452121]; MTF2 (HPRD) [PMID 16169070]; NPBWR1 (IntAct) [PMID 15086532]; OFD1 (BioGRID/HPRD) [PMID 16169070]; OPRD1 (BIND/IntAct/BioGRID) [PMID 12142540, 15086532]; OPRK1 (BIND/IntAct/BioGRID) [PMID 15086532]; OPRL1 (BIND/IntAct/BioGRID) [PMID 15086532]; OPRM1 (BIND/IntAct/BioGRID/HPRD) [PMID 12142540, 15086532]; OXTR (HPRD) [PMID 15452121]; PBK (BioGRID/HPRD) [PMID 16169070].
GPRASP1 interacts with PER1 (HPRD) [PMID 11597585]; PFDN1 (BioGRID/HPRD) [PMID 16169070]; PRKN (BioGRID) [PMID 35256949]; RPTOR (BioGRID) [PMID 25940091]; SNAPIN (BioGRID/HPRD) [PMID 16169070]; STMN2 (BioGRID/HPRD) [PMID 16169070]; TAC3 (BioGRID/HPRD) [PMID 16169070]; TACR1 (HPRD) [PMID 15452121]; TACR2 (HPRD) [PMID 15452121]; TACR3 (HPRD) [PMID 15452121]; TBXA2R (BIND/IntAct/BioGRID) [PMID 15086532]; TFG (BioGRID/HPRD) [PMID 16169070]; TRAF4 (BioGRID) [PMID 16969126]; UCN3 (BIND) [PMID 15086532]; VIPR1 (HPRD) [PMID 15452121].